adenylate cyclase-inhibiting g-protein coupled glutamate receptor signaling pathway
Homo sapiens, Harmonizome dataset GO Biological Process Annotations 2015

The series of molecular signals generated as a consequence of a G-protein coupled glutamate receptor binding to its physiological ligand, where the pathway proceeds with inhibition of adenylyl cyclase and a subsequent decrease in the concentration of cyclic AMP (cAMP). (Gene Ontology, GO_0007196)

Link: http://amigo.geneontology.org/amigo/term/GO:0007196
Set type: biological process

Genes (7):
- GRIK3 (glutamate ionotropic receptor kainate type subunit 3)
- GRM2 (glutamate metabotropic receptor 2)
- GRM3 (glutamate metabotropic receptor 3)
- GRM4 (glutamate metabotropic receptor 4)
- GRM6 (glutamate metabotropic receptor 6)
- GRM7 (glutamate metabotropic receptor 7)
- GRM8 (glutamate metabotropic receptor 8)
